GRN-related frontotemporal lobar degeneration with Tdp43 inclusions
Homo sapiens, GenCC gene-disease validity submissions

Identifier: MONDO:0011842

Genes (1):
- GRN (granulin precursor): strong (autosomal dominant, Genomics England PanelApp); strong (autosomal dominant, Labcorp Genetics (formerly Invitae)) PMID:16862115 PMID:16862116
